Organism: Homo sapiens
Source: TFLink, small- and large-scale evidence (part 2 of 3)

Targets, continued:
GPATCH4, GPATCH8, GPBP1, GPC2, GPC4, GPC5, GPCPD1, GPKOW, GPM6B, GPN2, GPN3, GPR108, GPR137, GPR137C, GPR157, GPR160, GPR176, GPR180, GPR27, GPR3, GPR37, GPR39, GPR63, GPR83, GPRASP3,
GPS2, GPT2, GPX1, GPX3, GRAMD1B, GRB14, GREB1L, GREM2, GRIK4, GRIN2C, GRIP1, GRK2, GRK3, GRK4, GRK5, GRK6, GRM3, GRM8, GRPEL2, GSDMA, GSK3A, GSK3B, GSKIP, GSPT1, GSPT2,
GSR, GSTA4, GSTCD, GSTO2, GSTZ1, GTF2A1, GTF2A2, GTF2E1, GTF2E2, GTF2F1, GTF2F2, GTF2H1, GTF2H3, GTF2H5, GTF2I, GTF3A, GTF3C1, GTF3C2, GTF3C3, GTF3C4, GTF3C5, GTF3C6, GTPBP2, GTPBP3, GTPBP8,
GTSE1, GTSF1, GUCD1, GUCY1A2, GUCY1B1, GUF1, GUK1, GUSB, GVQW3, GXYLT1, GXYLT2, GYG1, GYS1, GZF1, H1-10, H1-2, H1-4, H2AC11, H2AC20, H2AC21, H2AC25, H2AC4, H2AX, H2AZ1, H2BC1,
H2BC11, H2BC21, H2BC26, H2BC3, H2BC4, H2BC5, H2BC9, H3-3A, H3-4, H3C1, H4C1, H6PD, HABP4, HACD1, HACE1, HACL1, HACL2, HADH, HADHA, HAGH, HAND2, HAP1, HAPLN1, HAPSTR1, HARBI1,
HARS2, HASPIN, HAT1, HAUS1, HAUS2, HAUS3, HAUS4, HAUS5, HAUS6, HAX1, HCFC1, HCFC1R1, HCFC2, HCN4, HDAC1, HDAC11, HDAC3, HDAC4, HDAC5, HDAC6, HDAC9, HDGF, HDGFL1, HDGFL3, HDHD3,
HDIP1, HEATR1, HEATR5A, HEATR5B, HEBP1, HEBP2, HECA, HECTD1, HECTD4, HECW2, HELB, HELQ, HELZ, HELZ2, HEMK2, HERC1, HERC3, HERC4, HERC5, HERPUD1, HES1, HES4, HES7, HESX1, HEXB,
HEY1, HEYL, HFM1, HGH1, HGSNAT, HHIP, HIBADH, HIBCH, HIC1, HIF1A, HIGD1A, HIGD1C, HIGD2A, HIGD2B, HIKESHI, HILPDA, HINFP, HINT3, HIP1, HIPK2, HIRA, HJURP, HJV, HLCS, HLF,
HLTF, HLX, HM13, HMBOX1, HMBS, HMCES, HMCN1, HMCN2, HMG20A, HMGA2, HMGB1, HMGB2, HMGCLL1, HMGCS1, HMGN2, HMGN3, HMGN4, HMGXB4, HMHB1, HMMR, HMSD, HNF4G, HNRNPA0, HNRNPA1, HNRNPA2B1,
HNRNPA3, HNRNPAB, HNRNPC, HNRNPD, HNRNPDL, HNRNPH2, HNRNPK, HNRNPLL, HNRNPR, HNRNPU, HNRNPUL1, HNRNPUL2, HNRNPUL2-BSCL2, HOGA1, HOMER1, HOMER2, HOMEZ, HOOK1, HORMAD1, HOXA4, HOXA5, HOXA6, HOXB9, HOXC13, HOXD1,
HOXD10, HOXD12, HOXD8, HP1BP3, HPCAL1, HPCAL4, HPS1, HPS3, HPS4, HPS5, HPS6, HPSE, HRCT1, HROB, HS1BP3, HS3ST2, HS3ST3A1, HS3ST5, HS6ST3, HSCB, HSD11B1L, HSD17B11, HSD17B12, HSD17B4, HSD17B6,
HSD3B7, HSDL1, HSDL2, HSF2, HSF2BP, HSP90AA1, HSP90AB1, HSPA14, HSPA4, HSPA5, HSPA6, HSPA9, HSPB6, HSPB8, HSPB9, HSPBAP1, HSPE1, HSPE1-MOB4, HSPH1, HTATIP2, HTD2, HTR1B, HTR1E, HTR2C, HTR3A,
HTR5A, HTR6, HTRA1, HTRA2, HTT, HUNK, HUS1, HYCC1, HYCC2, HYKK, HYOU1, IARS1, IBA57, IBTK, ICA1L, ICAM3, ICE2, ICMT, ID1, ID4, IDE, IDH1, IDH3A, IDH3B, IDH3G,
IDI1, IER3IP1, IER5, IFFO1, IFI35, IFIH1, IFNAR1, IFNGR1, IFT122, IFT172, IFT20, IFT25, IFT27, IFT38, IFT52, IFT56, IFT57, IFT70A, IFT70B, IFT74, IFT80, IFT88, IGBP1, IGF1R, IGF2BP1,
IGF2BP2, IGF2R, IGFBP7, IGFL4, IGHMBP2, IGKV1OR2-108, IGLV1-47, IGLV3-22, IGLV6-57, IGLV9-49, IGSF11, IGSF6, IGSF9, IGSF9B, IKBIP, IKBKB, IKBKG, IKZF3, IKZF4, IKZF5, IL10RA, IL12A, IL12B, IL13RA1, IL17F,
IL17RA, IL17RB, IL1RAP, IL23A, IL4I1, IL5, IL5RA, IL6ST, ILDR2, ILF2, ILF3, ILK, ILKAP, IMMP1L, IMMP2L, IMPA2, IMPACT, IMPDH2, INAFM1, INAFM2, INCA1, ING1, ING2, ING4, ING5,
INIP, INKA1, INKA2, INO80, INO80B, INO80B-WBP1, INO80C, INO80E, INPP4A, INPP5B, INPP5F, INPP5K, INSIG2, INSM2, INSR, INSRR, INSYN1, INSYN2A, INTS1, INTS12, INTS13, INTS14, INTS15, INTS4, INTS5,
INTS6L, INTS7, INTS9, INTU, INVS, IP6K1, IPMK, IPO11, IPO13, IPO4, IPO7, IPPK, IQCB1, IQCC, IQCH, IQCN, IQGAP2, IQGAP3, IRAK1BP1, IRAK2, IRAK4, IRF2, IRF2BP2, IRF2BPL, IRF8,
IRF9, IRGQ, IRX3, IRX5, IRX6, ISCA2, ISCU, ISG15, ISG20L2, ISL1, ISL2, ISLR2, ISM1, ISM2, ISOC1, IST1, ISY1, ITCH, ITFG2, ITGA1, ITGA11, ITGA2, ITGA4, ITGA7, ITGA9,
ITGAV, ITGB1, ITGB1BP1, ITGB3BP, ITGB8, ITIH5, ITM2B, ITPKA, ITPKC, ITPR1, ITPR2, ITPRIPL2, ITSN1, ITSN2, IVD, IVNS1ABP, IWS1, IZUMO1, IZUMO4, JADE1, JADE3, JAG1, JAGN1, JAK1, JAKMIP2,
JARID2, JAZF1, JKAMP, JMJD1C, JMJD4, JMJD6, JMJD7, JMY, JOSD2, JRKL, JTB, JUN, KANK1, KANK3, KANSL1L, KANSL2, KAT14, KAT2A, KAT2B, KAT5, KAT6A, KATNAL1, KATNAL2, KATNB1, KATNBL1,
KATNIP, KAZALD1, KBTBD3, KBTBD4, KBTBD6, KBTBD7, KCMF1, KCNA3, KCNA6, KCNAB3, KCNB1, KCNB2, KCNC1, KCNC3, KCNC4, KCND2, KCND3, KCNG3, KCNH1, KCNH8, KCNJ10, KCNJ3, KCNJ4, KCNJ5, KCNK1,
KCNK12, KCNK13, KCNK5, KCNMB3, KCNMB4, KCNN1, KCNN4, KCNQ4, KCTD10, KCTD12, KCTD15, KCTD16, KCTD19, KCTD21, KCTD3, KCTD5, KCTD6, KCTD7, KCTD8, KCTD9, KDELR1, KDELR3, KDM1A, KDM2A, KDM3B,
KDM4A, KDM4D, KDM5A, KDM5B, KDM6A, KDM7A, KDM8, KDR, KDSR, KHDC1, KHDC4, KHDRBS1, KHDRBS2, KHDRBS3, KHK, KHSRP, KIAA0040, KIAA0319, KIAA0319L, KIAA0513, KIAA0586, KIAA0753, KIAA0825, KIAA1143, KIAA1210,
KIAA1217, KIAA1328, KIAA1549, KIAA1586, KIAA1671, KIAA1958, KIAA2013, KICS2, KIDINS220, KIF11, KIF13A, KIF14, KIF15, KIF16B, KIF17, KIF18A, KIF18B, KIF1A, KIF1B, KIF1C, KIF20B, KIF21A, KIF21B, KIF22, KIF23,
KIF27, KIF2A, KIF2B, KIF2C, KIF3A, KIF3B, KIF3C, KIF4A, KIF5B, KIF6, KIF7, KIN, KIT, KLF10, KLF3, KLF6, KLHDC1, KLHDC10, KLHDC4, KLHDC8B, KLHDC9, KLHL11, KLHL18, KLHL20, KLHL22,
KLHL23, KLHL24, KLHL25, KLHL26, KLHL27, KLHL3, KLHL32, KLHL42, KLHL7, KLK13, KLK6, KLLN, KLRG1, KLRG2, KMT2A, KMT2B, KMT2C, KMT2D, KMT2E, KMT5B, KMT5C, KNOP1, KNSTRN, KNTC1, KPNA1,
KPNA3, KPNA4, KPNA5, KPNA6, KPNB1, KPTN, KRABD2, KRAS, KRCC1, KRI1, KRIT1, KRTAP10-9, KRTAP12-3, KRTAP19-1, KRTAP19-4, KRTAP19-5, KRTAP20-4, KRTAP8-1, KRTDAP, KSR1, KSR2, KTI12, KYAT3, L3HYPDH, L3MBTL2,
LACC1, LACTB, LACTB2, LAD1, LAGE3, LAMA3, LAMB2, LAMC1, LAMC2, LAMP1, LAMTOR2, LAMTOR4, LAMTOR5, LAP3, LAPTM4A, LARP1, LARP1B, LARP4B, LARP6, LARS1, LARS2, LAS1L, LASP1, LATS1, LATS2,
LBH, LCA5, LCA5L, LCE3A, LCLAT1, LCMT1, LCMT2, LCN12, LCOR, LCORL, LCP1, LDAH, LDB1, LDB3, LDHA, LDHC, LDLRAD4, LEMD2, LEMD3, LEP, LEPR, LEPROT, LETM1, LETMD1, LGALS3BP,
LGALS7, LGMN, LGR4, LGR5, LHFPL1, LHFPL5, LHPP, LHX9, LIAS, LIAT1, LIG1, LIG3, LIG4, LIMA1, LIMK2, LIMS1, LIN52, LIN54, LIN7B, LIN7C, LINC02898, LIPA, LIPT1, LIPT2, LITAFD,
LLGL2, LLPH, LMAN2, LMAN2L, LMBR1, LMBRD1, LMBRD2, LMCD1, LMF2, LMNA, LMNB1, LMNTD1, LMO4, LMOD1, LMTK2, LMTK3, LNP1, LNPEP, LNX1, LNX2, LOC112694756, LOC645967, LOC730098, LONP1, LONP2,
LPAR3, LPCAT2, LPCAT3, LPCAT4, LPGAT1, LPIN3, LPXN, LRAT, LRATD2, LRBA, LRCH3, LRCH4, LRFN2, LRGUK, LRIF1, LRIG2, LRIG3, LRP1, LRP11, LRP12, LRP2, LRP2BP, LRP3, LRP6, LRPPRC,
LRR1, LRRC1, LRRC23, LRRC27, LRRC28, LRRC36, LRRC37B, LRRC40, LRRC42, LRRC46, LRRC47, LRRC52, LRRC57, LRRC58, LRRC59, LRRC63, LRRC7, LRRC71, LRRC73, LRRC75A, LRRC75B, LRRC8A, LRRC8B, LRRC8C, LRRC8D,
LRRC8E, LRRC9, LRRCC1, LRRFIP1, LRRIQ3, LRRK1, LRRTM3, LRSAM1, LRWD1, LSG1, LSM10, LSM11, LSM14B, LSM3, LSM4, LSM5, LSM7, LSM8, LSR, LSS, LTAP1, LTBP1, LTN1, LTO1, LTV1,
LUC7L, LUC7L2, LUC7L3, LURAP1, LUZP1, LUZP2, LVRN, LXN, LYAR, LYPD5, LYPLA1, LYPLA2, LYPLAL1, LYRM2, LYRM4, LYSMD1, LYSMD3, LYSMD4, LZIC, LZTR1, LZTS3, M6PR, MAB21L2, MACF1, MACIR,
MACO1, MACROD1, MACROD2, MACROH2A2, MADCAM1, MAEA, MAF, MAF1, MAFB, MAG, MAGEB2, MAGEE2, MAGEF1, MAGI2, MAGI3, MAGOH, MAGOHB, MAJIN, MAK, MALT1, MAMDC4, MAML1, MAML2, MAML3, MAMSTR,
MAN1A1, MAN1A2, MAN1B1, MAN1C1, MAN2A1, MAN2C1, MANBA, MANBAL, MANF, MAOA, MAP1A, MAP1B, MAP1LC3B, MAP2, MAP2K1, MAP2K2, MAP2K4, MAP2K5, MAP2K6, MAP2K7, MAP3K1, MAP3K10, MAP3K12, MAP3K13, MAP3K3,
MAP3K4, MAP3K5, MAP3K7, MAP3K9, MAP4, MAP4K1, MAP4K3, MAP4K5, MAP6D1, MAP7, MAP7D2, MAP9, MAPDA, MAPK1, MAPK14, MAPK1IP1L, MAPK3, MAPK8, MAPK8IP2, MAPK8IP3, MAPK9, MAPKAP1, MAPKAPK3, MAPKAPK5, MAPKBP1,
MAPRE3, MARCHF2, MARCHF3, MARCHF4, MARCHF5, MARCHF6, MARCHF7, MARCHF8, MARK3, MARK4, MARS2, MARVELD3, MAST1, MAST4, MASTL, MAT2A, MATCAP1, MATCAP2, MATN3, MATR3, MAU2, MAX, MAZ, MB21D2, MBD2,
MBD3, MBD4, MBD5, MBD6, MBIP, MBLAC2, MBOAT1, MBOAT2, MBTD1, MBTPS1, MBTPS2, MCAT, MCCC1, MCEE, MCF2L2, MCFD2, MCHR2, MCIDAS, MCM10, MCM2, MCM3, MCM3AP, MCM4, MCM8, MCMBP,
MCOLN1, MCOLN2, MCOLN3, MCRIP1, MCRIP2, MCTP1, MCTP2, MCU, MCUB, MCUR1, MDH2, MDM2, MDM4, MDN1, MDP1, MDS2, ME1, MEAF6, MECP2, MECR, MED10, MED11, MED12, MED12L, MED13,
MED14, MED18, MED19, MED20, MED21, MED22, MED23, MED25, MED28, MED29, MED30, MED31, MED4, MED8, MED9, MEF2B, MEGF10, MEGF8, MEGF9, MEIG1, MEIOSIN, MEIS1, MELK, MELTF, MEPCE,
MERTK, MESD, MET, METAP1, METTL1, METTL13, METTL14, METTL15, METTL16, METTL18, METTL21A, METTL22, METTL23, METTL25, METTL25B, METTL26, METTL2A, METTL2B, METTL4, METTL5, MEX3A, MEX3B, MEX3D, MFAP3, MFF,
MFGE8, MFN2, MFSD2A, MFSD8, MGA, MGARP, MGAT2, MGAT3, MGAT4A, MGAT5, MGAT5B, MGLL, MGME1, MGRN1, MGST3, MIA3, MIB1, MICAL3, MICALL1, MICOS10, MICOS10-NBL1, MICU1, MICU2, MICU3, MIEF2,
MIER1, MIF4GD, MIGA1, MIIP, MIMS1, MINAR1, MINDY1, MINDY2, MINDY3, MINK1, MINPP1, MIOS, MIP, MIPEP, MIPOL1, MIR1915HG, MIS12, MIS18A, MIS18BP1, MISFA, MISO1, MISP3, MITD1, MITF, MIX23,
MKKS, MKLN1, MKNK2, MKRN1, MKRN2, MKRN3, MLEC, MLF1, MLF2, MLH1, MLH3, MLLT1, MLLT3, MLNR, MLX, MLXIP, MLYCD, MMACHC, MMADHC, MMP16, MMP24, MMS19, MMS22L, MMUT, MNAT1,
MND1, MNT, MOB1A, MOB1B, MOB3B, MOCOS, MOCS1, MOCS3, MOGAT1, MOGS, MOK, MON1B, MON2, MORC1, MORC2, MORC3, MORN1, MORN2, MORN4, MORN5, MOSPD2, MOXD1, MPC1, MPC1L, MPC2,
MPDU1, MPHOSPH10, MPHOSPH6, MPHOSPH8, MPI, MPLKIP, MPND, MPP3, MPRIP, MPZL3, MRE11, MRFAP1L1, MRGBP, MRM2, MRM3, MROH1, MROH8, MRPL10, MRPL12, MRPL15, MRPL16, MRPL17, MRPL18, MRPL19, MRPL20,
MRPL21, MRPL22, MRPL27, MRPL3, MRPL33, MRPL34, MRPL39, MRPL4, MRPL40, MRPL42, MRPL43, MRPL44, MRPL46, MRPL47, MRPL49, MRPL50, MRPL51, MRPL52, MRPL54, MRPL55, MRPL57, MRPL58, MRPL9, MRPS10, MRPS11,
MRPS12, MRPS14, MRPS15, MRPS16, MRPS17, MRPS18A, MRPS18C, MRPS23, MRPS25, MRPS26, MRPS27, MRPS28, MRPS31, MRPS33, MRPS34, MRPS35, MRPS6, MRPS7, MRPS9, MRRF, MRS2, MRTFA, MRTFB, MRTO4, MSANTD2,
MSANTD4, MSH2, MSH3, MSH4, MSI2, MSL3, MSMO1, MSMP, MSRB2, MSRB3, MST1, MSTO1, MT1X, MT2A, MTA3, MTAP, MTARC1, MTARC2, MTBP, MTCH1, MTCH2, MTCL1, MTCL2, MTERF1, MTERF2,
MTERF3, MTERF4, MTF1, MTF2, MTFMT, MTFP1, MTFR1, MTFR2, MTG1, MTG2, MTHFD1, MTHFD1L, MTHFD2, MTHFS, MTHFSD, MTIF2, MTMR12, MTMR14, MTMR4, MTMR7, MTMR8, MTMR9, MTNAP1, MTNR1B, MTOR,
MTPN, MTR, MTRES1, MTREX, MTRF1, MTRF1L, MTRFR, MTRNR2L1, MTRR, MTTP, MTUS1, MTX2, MTX3, MUC1, MUL1, MVD, MVK, MX1, MYADML2, MYBPC2, MYBPHL, MYC, MYCBP2, MYCL, MYCN,
MYD88, MYDGF, MYF5, MYG1, MYH10, MYH9, MYL11, MYL12A, MYL12B, MYL6, MYL6B, MYLIP, MYLK, MYO18A, MYO1B, MYO5A, MYO5C, MYO6, MYO7A, MYO9A, MYO9B, MYOCD, MYPOP, MYSM1, MZT1,
MZT2A, MZT2B, N4BP2, N4BP2L1, NAA16, NAA20, NAA30, NAA38, NAA40, NAA50, NAB2, NABP1, NABP2, NACAD, NACC1, NADK2, NAE1, NAF1, NAGA, NAIF1, NALCN, NALF1, NALF2, NANP, NANS,
NAP1L1, NAP1L3, NAPA, NAPB, NAPG, NARF, NARS1, NARS2, NASP, NAT10, NAT9, NAXD, NAXE, NBDY, NBEAL1, NBL1, NBPF1, NBPF19, NBPF3, NBR1, NCAM1, NCAM2, NCAPD2, NCAPD3, NCAPG,
NCAPG2, NCAPH, NCAPH2, NCBP1, NCBP2, NCBP2AS2, NCBP3, NCDN, NCK1, NCK2, NCKAP1, NCOA1, NCOA2, NCOA3, NCOA4, NCOA5, NCOA7, NCR3LG1, NCSTN, NDC80, NDFIP1, NDFIP2, NDOR1, NDST2, NDST3,
NDUFA10, NDUFA11, NDUFA12, NDUFA2, NDUFA7, NDUFA8, NDUFA9, NDUFAB1, NDUFAF1, NDUFAF2, NDUFAF3, NDUFAF4, NDUFAF5, NDUFAF6, NDUFAF7, NDUFB1, NDUFB10, NDUFB3, NDUFB6, NDUFB7, NDUFB9, NDUFC2-KCTD14, NDUFS1, NDUFS3, NDUFS4,
NDUFS5, NDUFS7, NDUFV1, NDUFV2, NDUFV3, NEBL, NECAB1, NECAP2, NECTIN1, NECTIN2, NEDD1, NEDD4, NEDD8, NEDD8-MDP1, NEGR1, NEIL3, NEK1, NEK10, NEK11, NEK2, NEK4, NEK5, NEK7, NEK8, NELFA,
NELFB, NEMF, NEMP1, NEMP2, NENF, NEO1, NET1, NETO2, NEURL2, NEURL3, NEURL4, NEUROD4, NEUROG1, NEUROG3, NEXN, NF1, NF2, NFAM1, NFASC, NFATC2, NFATC3, NFE2, NFE2L1, NFE2L2, NFE2L3,
NFIC, NFIL3, NFIX, NFKB2, NFKBIA, NFKBIB, NFKBID, NFRKB, NFS1, NFX1, NFXL1, NFYA, NFYB, NFYC, NGF, NGLY1, NGRN, NHERF1, NHERF2, NHLRC1, NHLRC3, NHS, NHSL1, NHSL3, NIBAN1,
NIBAN2, NICN1, NICOL1, NID1, NID2, NIF3L1, NIM1K, NIP7, NIPA2, NIPAL1, NIPAL3, NIPBL, NIPSNAP2, NIPSNAP3A, NIPSNAP3B, NIT1, NKAIN2, NKAPL, NKRF, NKTR, NKX3-1, NKX6-1, NLE1, NLGN1, NLGN2,
NLGN3, NLK, NLN, NME1, NME2, NME3, NME6, NME9, NMNAT1, NMRK1, NMT1, NMUR1, NOAZFP, NOB1, NOC3L, NOC4L, NOCT, NOD1, NOG, NOL10, NOL11, NOL12, NOL4, NOL6, NOL7,
NOL8, NOL9, NOLC1, NOM1, NOP14, NOP2, NOP53, NOP56, NOP58, NOP9, NOPCHAP1, NOSIP, NOTCH2NLA, NOTO, NOVA1, NOX5, NOXA1, NPAS1, NPAS2, NPAT, NPC1, NPC2, NPDC1, NPFFR1, NPHP1,
NPHP3, NPHP4, NPHS1, NPIPB2, NPL, NPPC, NPR2, NPRL3, NPTX2, NPY2R, NR1D1, NR2C1, NR2C2, NR2E1, NR4A2, NR4A3, NR6A1, NRAS, NRBF2, NRF1, NRG1, NRG2, NRG4, NRGN, NRN1,
NRP1, NRP2, NRSN1, NRXN2, NSA2, NSD2, NSD3, NSG2, NSL1, NSMCE1, NSMCE2, NSMCE4A, NSUN2, NSUN3, NSUN5, NSUN6, NT5C2, NT5C3A, NT5DC1, NT5DC2, NT5DC3, NT5M, NTAQ1, NTHL1, NTN4,
NTPCR, NTRK2, NUAK1, NUAK2, NUB1, NUBP1, NUCB2, NUDC, NUDCD1, NUDCD2, NUDCD3, NUDT1, NUDT10, NUDT11, NUDT12, NUDT15, NUDT17, NUDT19, NUDT2, NUDT3, NUDT5, NUDT6, NUDT9, NUFIP1, NUFIP2,
NUMA1, NUP133, NUP153, NUP155, NUP160, NUP188, NUP205, NUP214, NUP37, NUP43, NUP50, NUP54, NUP58, NUP62, NUP62CL, NUP85, NUP88, NUP98, NUS1, NUSAP1, NUTF2, NVL, NXPE3, NXPH1, NXT1,
OASL, OAT, OAZ2, OBI1, OBSCN-AS1, OCIAD2, ODAD1, ODAD2, ODAD4, ODC1, ODF2L, ODR4, OFD1, OGA, OGDH, OGDHL, OGFOD1, OGFOD2, OGFOD3, OGFRL1, OGG1, OGT, OIP5, OLA1, OLFM3,
OLFML2B, OMA1, OOEP, OPA1, OPHN1, OPN1LW, OR3A2, OR51D1, OR6B2, ORAI3, ORC1, ORC2, ORC3, ORC5, ORC6, ORMDL1, ORMDL2, ORMDL3, OSBPL11, OSBPL6, OSCP1, OSER1, OSGEP, OSMR, OST4,
OSTC, OSTF1, OTOG, OTOP2, OTUD1, OTUD4, OTUD5, OTUD6B, OTUD7B, OTULIN, OTULINL, OVCA2, OXCT1, OXLD1, OXNAD1, OXSR1, P2RX7, P2RY1, P3H1, P4HA1, P4HTM, PA2G4, PAAF1, PAAT, PABIR1,
PABPC1L, PABPC4, PACC1, PAF1, PAFAH1B2, PAFAH2, PAG1, PAGE1, PAICS, PAIP2, PAIP2B, PAK1IP1, PAK2, PAK4, PAK5, PALB2, PALM2AKAP2, PAN2, PAN3, PANK2, PANK3, PANX1, PANX3, PAOX, PAPSS1,
PAQR3, PAQR4, PAQR5, PARD3B, PARD6A, PARD6B, PARK7, PARL, PARP1, PARP11, PARP14, PARP16, PARP2, PARP3, PARP4, PARP6, PARP9, PARPBP, PARS2, PASK, PATJ, PATL1, PATZ1, PAWR, PAX3,
PAXIP1, PBDC1, PBRM1, PBX3, PBX4, PC, PCBD2, PCBP1, PCBP2, PCBP4, PCCA, PCCB, PCDH1, PCDH10, PCDH9, PCDHGC3, PCDHGC4, PCED1A, PCED1B, PCGF6, PCID2, PCIF1, PCLAF, PCLO, PCM1,
PCMTD1, PCNA, PCNP, PCNT, PCNX1, PCNX2, PCNX4, PCP4, PCSK2, PCSK5, PCSK7, PCYOX1L, PCYT1A, PDAP1, PDCD10, PDCD11, PDCD2, PDCD2L, PDCD4, PDCD5, PDCD6, PDE10A, PDE11A, PDE12, PDE1B,
PDE3B, PDE4A, PDE4B, PDE6D, PDE7A, PDE7B, PDE8A, PDE8B, PDF, PDGFC, PDGFRA, PDHA1, PDHX, PDIA3, PDIA4, PDIA5, PDIK1L, PDK3, PDK4, PDLIM5, PDRG1, PDS5A, PDS5B, PDSS1, PDSS2,
PDXK, PDZD8, PDZD9, PEAR1, PEDS1, PEDS1-UBE2V1, PEF1, PEG10, PELO, PELP1, PEMT, PENK, PEPD, PER1, PER3, PERP, PET117, PEX1, PEX11A, PEX11B, PEX12, PEX14, PEX26, PEX3, PEX39,
PEX5, PEX6, PFDN2, PFDN4, PFKFB1, PFN3, PFN4, PGAM1, PGAM5, PGAP2, PGAP4, PGBD1, PGBD2, PGBD4, PGBD5, PGCKA1, PGD, PGGT1B, PGK1, PGLS, PGM2, PGM2L1, PGM3, PGPEP1, PGRMC1,
PGS1, PHACTR2, PHAF1, PHB1, PHB2, PHC2, PHC3, PHF13, PHF21A, PHF23, PHF3, PHF5A, PHF6, PHGDH, PHIP, PHKA2, PHKG2, PHLDA3, PHOSPHO1, PHOSPHO2, PHTF1, PHTF2, PHYH, PHYHIPL, PI4K2A,
PI4K2B, PI4KB, PIAS1, PIAS3, PIAS4, PIBF1, PIDD1, PIERCE2, PIEZO1, PIGA, PIGBOS1, PIGC, PIGF, PIGG, PIGH, PIGK, PIGL, PIGM, PIGN, PIGO, PIGP, PIGT, PIGY, PIGZ, PIH1D1,
PIH1D2, PIK3C2A, PIK3C2B, PIK3C3, PIK3CB, PIK3IP1, PIK3R1, PIK3R3, PIK3R4, PIKFYVE, PIM1, PIM2, PIN1, PIN4, PINK1, PINLYP, PINX1, PIP4K2A, PIP4K2C, PIP5K1B, PIPOX, PIR, PITPNA, PITPNC1, PITPNM1,
PITPNM2, PITRM1, PITX1, PITX3, PIWIL4, PJVK, PKD1, PKD2, PKDCC, PKIB, PKIG, PKN2, PKN3, PKNOX1, PKP2, PLA2G15, PLA2G4B, PLA2G4E, PLA2G7, PLAAT1, PLAG1, PLAGL2, PLAT, PLCB3, PLCB4,
PLCD1, PLCD3, PLCG1, PLCH1, PLCL1, PLCXD2, PLD3, PLD6, PLEKHA1, PLEKHA3, PLEKHA6, PLEKHF2, PLEKHG2, PLEKHG3, PLEKHG4B, PLEKHG5, PLEKHH1, PLEKHH2, PLEKHM2, PLEKHM3, PLEKHO2, PLGRKT, PLIN3, PLK2, PLK3,
PLPBP, PLPP1, PLPP3, PLPP4, PLPP5, PLPPR5, PLRG1, PLS1, PLS3, PLSCR3, PLVAP, PLXDC1, PLXDC2, PLXNB3, PLXNC1, PM20D1, PM20D2, PMAIP1, PMEL, PMF1, PML, PMPCA, PMPCB, PMS1, PMS2,
PMVK, PNKD, PNLDC1, PNMA1, PNMA8A, PNO1, PNPLA7, PNPLA8, PNPT1, PNRC1, PNRC2, POC1A, POC1B, POFUT1, POFUT2, POFUT4, POGK, POGLUT1, POGLUT2, POGLUT3, POGZ, POLA1, POLA2, POLD3, POLDIP2,
POLE, POLE3, POLE4, POLG, POLG2, POLH, POLI, POLK, POLL, POLN, POLR1A, POLR1D, POLR1F, POLR1G, POLR2A, POLR2B, POLR2D, POLR2E, POLR2G, POLR2M, POLR3A, POLR3B, POLR3C, POLR3D, POLR3E,
POLR3F, POLR3GL, POLR3H, POLR3K, POM121L2, POMK, POMP, POMT1, POMT2, POP1, POP5, POP7, PORCN, POT1, POU2F1, POU3F3, POU4F1, POU4F2, POU6F1, POU6F2, PPA2, PPAN, PPARD, PPAT, PPCDC,
PPCS, PPEF1, PPFIA1, PPFIA2, PPFIA3, PPHLN1, PPIA, PPIB, PPIC, PPID, PPIE, PPIF, PPIG, PPIH, PPIL2, PPIL3, PPIL4, PPIL6, PPIP5K2, PPM1D, PPM1E, PPM1F, PPM1G, PPM1H, PPM1J,
PPM1K, PPM1L, PPOX, PPP1CB, PPP1CC, PPP1R12A, PPP1R12B, PPP1R12C, PPP1R13B, PPP1R14C, PPP1R15A, PPP1R15B, PPP1R2, PPP1R21, PPP1R37, PPP1R3C, PPP1R3D, PPP1R3E, PPP1R3F, PPP1R7, PPP1R8, PPP2CA, PPP2R1A, PPP2R2A, PPP2R2C,
PPP2R2D, PPP2R3A, PPP2R3C, PPP2R5A, PPP2R5B, PPP2R5C, PPP2R5D, PPP2R5E, PPP3CC, PPP4C, PPP4R2, PPP4R3A, PPP5C, PPP5D1P, PPP6R1, PPP6R3, PPRC1, PPWD1, PPY, PQBP1, PRADC1, PRAF2, PRAG1, PRDM1, PRDM10,
PRDM15, PRDM2, PRDM4, PRDM5, PRDX2, PRDX3, PRDX5, PRDX6, PREB, PRELID1, PRELID2, PRELID3A, PRELID3B, PREP, PREPL, PREX1, PREX2, PRICKLE1, PRICKLE2, PRICKLE4, PRIM1, PRIMPOL, PRKAA1, PRKAA2, PRKAB1,
PRKAB2, PRKACB, PRKAG2, PRKAR1A, PRKAR2A, PRKAR2B, PRKCA, PRKCE, PRKCI, PRKCSH, PRKD3, PRKDC, PRKG2, PRKN, PRMT3, PRMT5, PRMT6, PRMT7, PRMT9, PROCR, PROKR1, PRORP, PROSER1, PROSER2, PROSER3,
PROX1, PRP4K, PRPF18, PRPF19, PRPF3, PRPF38A, PRPF38B, PRPF39, PRPF40A, PRPF40B, PRPF6, PRPSAP1, PRR11, PRR12, PRR13, PRR14L, PRR15, PRR16, PRR19, PRR23C, PRR29, PRR7, PRRC1, PRRC2B, PRRC2C,
PRRG2, PRRG4, PRRT1B, PRRT3, PRSS12, PRSS35, PRSS50, PRSS51, PRTFDC1, PRUNE1, PRUNE2, PSAT1, PSCA, PSD2, PSENEN, PSG4, PSG5, PSIP1, PSMA1, PSMA2, PSMA3, PSMA4, PSMA5, PSMA8, PSMB1,
PSMB6, PSMB7, PSMC1, PSMC3IP, PSMC4, PSMD1, PSMD10, PSMD11, PSMD12, PSMD13, PSMD3, PSMD4, PSMD7, PSMD9, PSME3, PSME3IP1, PSME4, PSMG1, PSMG2, PSPC1, PSPH, PSRC1, PSTK, PTAR1, PTBP2,
PTBP3, PTCD1, PTCD2, PTCD3, PTCH2, PTCRA, PTDSS1, PTEN, PTER, PTGER2, PTGER3, PTGES, PTGES3L, PTGFRN, PTGR1, PTGR2, PTGS2, PTK2B, PTMA, PTP4A2, PTPDC1, PTPMT1, PTPN1, PTPN12, PTPN13,
PTPN23, PTPN3, PTPN4, PTPN6, PTPN9, PTPRD, PTPRE, PTPRG, PTPRM, PTPRN2, PTPRR, PTPRU, PTPRZ1, PTRH2, PTRHD1, PTS, PTTG1IP, PUM1, PUM3, PURA, PURB, PURG, PUS1, PUS7, PUS7L,
PVR, PWP1, PWWP2A, PWWP3A, PXK, PXMP2, PXN, PXT1, PYCR2, PYGB, PYROXD1, PYURF, QDPR, QKI, QPCTL, QRICH1, QRSL1, QSER1, QSOX1, QTMAN, QTRT1, R3HCC1L, R3HDM2, R3HDML, RAB10,
RAB11FIP2, RAB11FIP5, RAB13, RAB18, RAB1A, RAB21, RAB22A, RAB23, RAB25, RAB27A, RAB28, RAB29, RAB2A, RAB2B, RAB30, RAB34, RAB3B, RAB3GAP2, RAB40B, RAB4A, RAB4B, RAB5A, RAB5C, RAB5IF, RAB6A,
RAB7A, RAB8A, RAB8B, RAB9A, RAB9B, RABEP1, RABEPK, RABGAP1L, RABGEF1, RABGGTB, RABIF, RAC1, RACGAP1, RAD21L1, RAD23A, RAD23B, RAD51AP1, RAD51AP2, RAD51C, RAD52, RAD54B, RAD54L, RAD9A, RADX, RAET1G,
RAF1, RAG1, RAI14, RALA, RALGAPB, RALGDS, RALGPS1, RALGPS2, RALY, RAMAC, RAN, RANBP10, RANBP2, RANBP3, RANBP6, RANBP9, RANGAP1, RANGRF, RAP1GDS1, RAP2A, RAP2B, RAP2C, RAPGEF1, RAPGEF6, RAPH1,
RARA, RARG, RARS1, RARS2, RASA1, RASA2, RASAL2, RASD1, RASEF, RASGEF1B, RASGRF2, RASL11B, RASSF4, RAVER1, RAVER2, RB1, RBAK, RBBP4, RBBP5, RBBP7, RBBP9, RBCK1, RBFA, RBFOX2, RBIS

Transcription factor: TBL1X (transducin beta like 1 X-linked)
